Gene set: Caveolar macromolecular signaling complex, using anti-Cav-3
Species: Homo sapiens
Database: Harmonizome dataset CORUM Protein Complexes
Link: http://mips.helmholtz-muenchen.de/genre/proj/corum/complexdetails.html?id=385
Set type: protein complex
Association: protein-protein complex associations from curated complexes
Measurement: association by literature curation

Genes (8):
- ADCY8 (adenylate cyclase 8)
- ADRB2 (adrenoceptor beta 2)
- CACNA1C (calcium voltage-gated channel subunit alpha1 C)
- CAV3 (caveolin 3)
- GNAI2 (G protein subunit alpha i2)
- GNAS (GNAS complex locus)
- PPP2R1A (protein phosphatase 2 scaffold subunit Aalpha)
- PRKAR2B (protein kinase cAMP-dependent type II regulatory subunit beta)
